Organism: Homo sapiens
Source: ChEA3 tissue library, urinary
Content: genes co-expressed with the factor in samples of this tissue

Co-expressed genes (300):
UBE2S, SLC35D3, H2AX, CDKN2A, CDC20, MAP6D1, SAC3D1, SRM, CSNK2B, TUBB4B, FNDC10, PRMT1, TAF7L, MKRN2, TFDP1, NUP210, WDR46, PTCHD3P2, HMGA1, DND1P1, SIGMAR1, RPL32, HMGN2, NUP188, ARMC6,
TUBG1, SGTA, PTBP1, FBL, SMKR1, LRFN4, CD320, POMGNT2, C17orf100, KRT8P36, PPAN, IPO4, RUVBL2, FARSA, MAST2, LHB, SNRPA, NUP62, MESP2, ADISSP, CCDC85B, CIZ1, KISS1, UBE2M, NRM,
AC098831.4, BCL2L12, MESP1, TRMT61A, MYBL2, CDC34, CTD-2278I10.6, NCDN, PRDM13, TOB2P1, ABCF1, FSD1, BOP1, NT5DC2, RP11-104G3.7, BYSL, ZNF890P, TENM3, RP11-805F19.4, DYNC2I2, FGFRL1, UBQLN4, RP5-862P8.3, SLC25A22, DHX16,
TIGD3, EIF5A, UHRF1, MAP2K2, RP11-760D2.10, SMPD4, TLCD1, THOP1, CLPP, NCLN, CHAMP1, RP11-137J7.3, RP11-831H9.11, HGH1, DDX49, TNPO2, B3GALT6, CCDC86, GRIN1, TAF15, WDR5, SLC39A3, EIF4A1P4, RAF1, LMNB2,
C9orf40, SAE1, STRN4, PFN1, HK2P1, CILP2, INS-IGF2, PPP2R5D, EXOSC5, SNRPB, CLPSL2, RANGAP1, ATAD3A, UCN, PSMD3, TMEM201, CDCA8, TOMM40, DNMT1, ERCC2, UPF1, NOC2L, ASF1B, PRMT5, HMGA1P1,
PKN3, CLDN9, SNRPC, KLHDC3, MEN1, NOC4L, TRIM28, AC002398.9, TMEM250, KIFC1, BRME1, CCR10, DNAAF5, ELK1, KRT18P51, VARS1, CST6, TOR2A, KRT8P49, TMEM161A, RPS15, MRPL38, RAD54L, AKT1S1, TWIST1,
PLK1, NCKIPSD, LHX2, ZBTB2, NAA10, ACTG1, SSRP1, ELOVL3, CALM3, MRPL4, CCDC124, MRPL2, BAG6, OR2B6, WDR18, SPINDOC, EEF1A1P5, RPL23AP97, IRAK1, RAD23A, OR7E110P, MRPL12, AGPAT1, PRCC, CKAP5,
PTPRF, TRAIP, PPM1G, STIP1, WNT10B, FOXD4L1, UFSP1, SF3A1, REXO4, CTU2, DAMA-236L13.20, IFRD2, RAVER1, RBM14, RRP9, POLD2, LAGE3, CFAP119, ALYREF, RHOQP1, NUDC, HSPBP1, FZD2, NICOL1, POC1A,
KPTN, MED16, RNASEH2A, COX6A1P2, RP11-109N23.6, AP3D1, KLC2, ELOF1, CCDC97, RPP21, CCDC177, ILF2, RIBC2, ZC3H3, TP73, KHSRP, RPS2, H2BC19P, NPAS1, LRRC26, GSK3A, GDI1, SZRD1, TMEM39B, GTSE1,
PHLDA2, TPX2, SART1, ERAL1, MRPL37, CPA5, AC005943.2, ZWINT, POLA2, MIF, SAP130, CAMK2N2, RP5-994D16.12, SYCE2, CTB-50L17.10, MDH2, CBY3, DDX27, SLC38A12, PRPF19, HNRNPAB, PAF1, CPSF1, HNRNPD, PDXP,
GNL1, TTLL12, MPV17L2, RPL36, C19orf73, PNPLA2, AP2A1, PSMB2, AKIRIN2, PRAF2, DPAGT1, FKBPL, CDCA4, OTX1, PPP5C, CTB-60B18.6, AC090498.1, NAT10, AC018738.2, RNF26, INCENP, POM121, CPA4, BHLHA15, DBNDD1,
RPS10P27, TMUB1, YDJC, NELFE, FEN1, SUPT16H, HNRNPUL1, Z69890.1, MEPCE, LDHAP3, ODC1, PEG10, KIF2C, TMEM52, VGLL2, FANCG, RP11-474G23.1, RP11-386G11.11, POLR2E, VAX2, LDHAP4, EIF4A3, PRRT4, SF3B4, LSM2

Transcription factor: KLF14 (KLF transcription factor 14)
